Organism: Homo sapiens
Source: Enrichr library Azimuth 2023
Set type: marker genes of a cell type
Resource: https://azimuth.hubmapconsortium.org/

Genes (9):
- ALK (ALK receptor tyrosine kinase)
- CDH23 (cadherin related 23)
- GPC3 (glypican 3)
- MIR101-1 (microRNA 101-1)
- PAX6 (paired box 6)
- PDZRN4 (PDZ domain containing ring finger 4)
- SP8 (Sp8 transcription factor)
- SPHKAP (SPHK1 interactor, AKAP domain containing)
- ZNF804A (zinc finger protein 804A)

Gene list: Motor Cortex-cluster-PAX6+ MIR101-1+ Layer 1 GABAergic Neuron
